Organism: Drosophila melanogaster
Source: FlyEnrichr library GO Biological Process 2018
Set type: genes annotated to a Gene Ontology biological process

Genes (27):
CG11828, CG15539, CG15864, CG18231, CG18233, CG18234, CG18749, CG31013, CG31016, CG31021, CG31371, CG31524, CG32199, CG32201, CG34041, CG34345, CG4174, CG9698, Hph, PH4alphaEFB, PH4alphaMP, PH4alphaNE1, PH4alphaNE2, PH4alphaNE3, PH4alphaPV,
PH4alphaSG1, PH4alphaSG2

Gene list: peptidyl-proline hydroxylation to 4-hydroxy-L-proline (GO:0018401)
